Organism: Homo sapiens
Source: GeneSigDB
Tissue: Lymphoma
Study organism: Human
Platform: multiple platforms
Source paper: PMID 18537973, SuppTable1b1

Genes (55):
- GPR158 (G protein-coupled receptor 158)
- PTGIR (prostaglandin I2 receptor)
- AC145123.2
- ARHGAP44 (Rho GTPase activating protein 44)
- AC013553.1
- PRDX6 (peroxiredoxin 6)
- STARD13 (StAR related lipid transfer domain containing 13)
- CFAP61 (cilia and flagella associated protein 61)
- GCNT1 (glucosaminyl (N-acetyl) transferase 1)
- FAM241A (family with sequence similarity 241 member A)
- FOXN4 (forkhead box N4)
- VSIG1 (V-set and immunoglobulin domain containing 1)
- DNAH8 (dynein axonemal heavy chain 8)
- CNTNAP4 (contactin associated protein family member 4)
- GCC2 (GRIP and coiled-coil domain containing 2)
- PFKM (phosphofructokinase, muscle)
- SLC1A1 (solute carrier family 1 member 1)
- RPA4 (replication protein A4)
- DDO (D-aspartate oxidase)
- OGG1 (8-oxoguanine DNA glycosylase)
- S1PR2 (sphingosine-1-phosphate receptor 2)
- ASB13 (ankyrin repeat and SOCS box containing 13)
- GADD45G (growth arrest and DNA damage inducible gamma)
- LSS (lanosterol synthase)
- FCN2 (ficolin 2)
- GPR157 (G protein-coupled receptor 157)
- PURPL (p53 upregulated regulator of p53 levels)
- PCNT (pericentrin)
- CDKN2A (cyclin dependent kinase inhibitor 2A)
- GRHPR (glyoxylate and hydroxypyruvate reductase)
- ABLIM1 (actin binding LIM protein 1)
- PDE8B (phosphodiesterase 8B)
- SPAG16 (sperm associated antigen 16)
- LMO2 (LIM domain only 2)
- SYT17 (synaptotagmin 17)
- AC107983.6
- FYTTD1 (forty-two-three domain containing 1)
- STAG3 (STAG3 cohesin complex component)
- CABP7 (calcium binding protein 7)
- PXK (PX domain containing serine/threonine kinase like)
- PXDNL (peroxidasin like)
- GRAMD1C (GRAM domain containing 1C)
- CHD6 (chromodomain helicase DNA binding protein 6)
- KDM3A (lysine demethylase 3A)
- CR2 (complement C3d receptor 2)
- AC140481.1
- GFOD1 (Gfo/Idh/MocA-like oxidoreductase domain containing 1)
- MKNK2 (MAPK interacting serine/threonine kinase 2)
- SSTR2 (somatostatin receptor 2)
- RASL10A (RAS like family 10 member A)
- DNAI7 (dynein axonemal intermediate chain 7)
- RAP1GAP (RAP1 GTPase activating protein)
- LRRC32 (leucine rich repeat containing 32)
- MGAT3 (beta-1,4-mannosyl-glycoprotein 4-beta-N-acetylglucosaminyltransferase)
- TIAM2 (TIAM Rac1 associated GEF 2)

Signature: Lymphoma_Miyazaki08_70genes
Table SI. (B) Signature genes overexpressed in CD21+ DLBCLs.
